GO term: angiotensin-activated signaling pathway
Species: Rattus norvegicus
Database: Gene Ontology annotations
Description: A G protein-coupled receptor signaling pathway initiated by angiotensin II binding to its receptor on the surface of a target cell, and ending with the regulation of a downstream cellular process, e.g. transcription.
Identifier: GO:0038166
Synonyms: angiotensin II-mediated signaling pathway; angiotensin receptor signaling pathway
Parent terms: is a G protein-coupled receptor signaling pathway; part of cellular response to angiotensin
Child terms with annotated genes: phospholipase C-activating angiotensin-activated signaling pathway (4)
Aspect: biological process
Evidence codes: IBA biological aspect of ancestor; IEA electronic annotation; IMP mutant phenotype; ISO sequence orthology; ISS sequence or structural similarity

Genes annotated directly (12):
- Agt (angiotensinogen): involved in, IBA; ISO
- Agtr1a (angiotensin II receptor, type 1a): involved in, IMP PMID:21769867; IBA; ISO
- Agtr1b (angiotensin II receptor, type 1b): involved in, IMP PMID:21769867; IMP PMID:7862653; IBA
- Agtrap (angiotensin II receptor-associated protein): involved in, IEA
- Ahcyl1 (adenosylhomocysteinase-like 1): involved in, ISS; ISO
- Ca2 (carbonic anhydrase 2): involved in, ISS; ISO
- Dear (dual endothelin 1, angiotensin II receptor): involved in, IEA
- Fam114a1 (family with sequence similarity 114, member A1): acts upstream of or within, ISO
- Mas1l (MAS1 proto-oncogene like, G protein-coupled receptor): involved in, IEA
- Pla2g2a (phospholipase A2 group IIA): involved in, IEA; ISO
- Rac1 (Rac family small GTPase 1): acts upstream of or within, ISO
- Rap1gds1 (Rap1 GTPase-GDP dissociation stimulator 1): acts upstream of or within, ISO

Genes annotated directly: involved in, ISO (8):
Nr3c2 Camk2a Src Ace Cav1 Slc26a6 Ang2 Agtr2

Further genes annotated to more specific terms (2):
Actn2 Mas1
